# Hemiatrophy

Organism: Homo sapiens
Source: Human Phenotype Ontology gene annotations

Undergrowth of the limbs that affects only one side.

Genes with this phenotype in their diseases (2):
- EBP (EBP cholestenol delta-isomerase): X-linked chondrodysplasia punctata 2 (OMIM:302960)
- HRAS (HRas proto-oncogene, GTPase): Phakomatosis pigmentokeratotica (ORPHA:2874, occasional)

Further genes annotated to more specific terms (4):
- BPTF (bromodomain PHD finger transcription factor)
- EFNB1 (ephrin B1)
- PSMD12 (proteasome 26S subunit, non-ATPase 12)
- ZNF699 (zinc finger protein 699)

Identifier: HP:0100556
Synonyms: Asymmetric limb shortening; Hemiatrophy of the body
Parent terms: is a Limb undergrowth; is a Asymmetric growth
Child terms with annotated genes: Hemihypotrophy of lower limb (4)
